GPR20 (Homo sapiens): relations recorded in MSigDB transcription factor motif sets

GPR20 has its expression controlled by GFI1; PAX4; SRF.